# CAUCUGG

Organism: Mus musculus
Source: miEAA, miRBase Seed family mature

microRNAs (1):
mmu-miR-6938-3p
